# mRNA catabolic process

Organism: Xenopus laevis
Source: Gene Ontology annotations
Aspect: biological process
Evidence codes: IEA electronic annotation; ISS sequence or structural similarity

The chemical reactions and pathways resulting in the breakdown of mRNA, messenger RNA, which is responsible for carrying the coded genetic 'message', transcribed from DNA, to sites of protein assembly at the ribosomes.

Genes annotated directly: acts upstream of or within, IEA (8):
- snd1.S (staphylococcal nuclease and tudor domain containing protein 1 S homeolog)
- cnot9.L (CCR4-NOT transcription complex subunit 9L homeolog)
- parn.S (poly(A)-specific ribonuclease S homeolog)
- parn.L (poly(A)-specific ribonuclease L homeolog)
- dcp2.L (decapping mRNA 2 L homeolog)
- pnpt1.S (polyribonucleotide nucleotidyltransferase 1 S homeolog)
- snd1.L (staphylococcal nuclease and tudor domain containing protein 1 L homeolog)
- dcp2.S (decapping mRNA 2 S homeolog)

Genes annotated directly: acts upstream of or within, ISS (8):
- ago4.L (argonaute 4, RISC catalytic component L homeolog)
- bicc1.L (BicC family RNA binding protein 1 L homeolog)
- bicc1.S (BicC family RNA binding protein 1 S homeolog)
- dxo.L (decapping exoribonuclease L homeolog)
- mettl16.L (methyltransferase 16, RNA N6-adenosine L homeolog)
- nudt16.L (nudix hydrolase 16 L homeolog)
- zfp36l2.L (ZFP36 ring finger protein-like 2 L homeolog)
- zfp36l2.S (ZFP36 ring finger protein-like 2 S homeolog)

Further genes annotated to more specific terms (42):
upf3b.S, pan3.S, patl2.L, ncbp2.L, smg9.S, upf3b.L, edc4.S, lsm7.S, lsm1.S, smg8.L, dis3l2.S, dis3l2.L, pnrc2.L, edc4.L, pelo.L, upf2.S, dcp1b.L, dis3.L, lsm1.L, dcps.L, skic8.L, lsm4.L, lsm4.S, upf2.L, dcp1a.L,
rc3h1.L, xrn1.L, pan3.L, dcp1a.S, pnrc2.S, patl1.L, upf3a.L, smg8.S, upf1.S, smg1.S, smg6.L, dcp1b.S, xrn1.S, edc3.L, edc3.S, pym1.L, upf1.L

Identifier: GO:0006402
Synonyms: mRNA breakdown; mRNA catabolism; mRNA degradation
Parent terms: is a RNA catabolic process; is a negative regulation of gene expression; is a mRNA metabolic process
Child terms with annotated genes: nuclear-transcribed mRNA catabolic process (47); mitochondrial mRNA catabolic process (1); polyuridylation-dependent mRNA catabolic process (2)
